Compounds and their targets, Probes & Drugs
Organism: Homo sapiens

PD083779: GART (biochemical pActivity 7.46)
PD085207: GART (biochemical pActivity 7.46); FOLR1 (biochemical pActivity 9.81)
PD179281: GART (biochemical pActivity 7.52)
PD083274: GART (biochemical pActivity 7.55)
PD082379: GART (biochemical pActivity 7.82); FOLR1 (biochemical pActivity 9.16)
PD081625: GART (biochemical pActivity 8.52)
PD006355: GART (inhibitor)
PD059933: GART (inhibitor)
pemetrexed: GART (inhibitor; biochemical pActivity 5.03); TYMS (inhibitor; biochemical pActivity 6.96); DHFR (inhibitor; biochemical pActivity 8.15)
PELITREXOL: GART (inhibitor; drug target)
WAY-321873: GATA4 (cellular pActivity 4.55); NKX2-5 (cellular pActivity 4.55)
PD217875: GATA4 (cellular pActivity 4.75); NKX2-5 (cellular pActivity 4.75)
NCGC607: GBA1 (binding agent)
PD217386: GBA1 (biochemical pActivity 4.1); TYK2 (biochemical pActivity 5.62)
PD086209: GBA1 (biochemical pActivity 4.38); GANAB (biochemical pActivity 4.87)
PD232428: GBA1 (biochemical pActivity 4.49)
GLUCONOLACTONE: GBA1 (biochemical pActivity 4.52); LMNA (biochemical pActivity 6.1)
ML010 Analog: GBA1 (biochemical pActivity 4.54)
WAY-640509: GBA1 (biochemical pActivity 4.59); ALDH1A1 (biochemical pActivity 4.4)
WAY-648033: GBA1 (biochemical pActivity 4.89)
PD229618: GBA1 (biochemical pActivity 4.9)
WAY-299775: GBA1 (biochemical pActivity 5.03)
WAY-326100: GBA1 (biochemical pActivity 5.03); AMPC (biochemical pActivity 4.05)
WAY-326109: GBA1 (biochemical pActivity 5.03); FFP (biochemical pActivity 4.85)
ML198: GBA1 (biochemical pActivity 5.05)
ML010 Analog: GBA1 (biochemical pActivity 5.06)
ML010 Analog: GBA1 (biochemical pActivity 5.08)
WAY-326101: GBA1 (biochemical pActivity 5.1); KMT2A (biochemical pActivity 5.0); MEN1 (biochemical pActivity 5.0)
D-Gluconhydroximo-1,5-Lactam: GBA1 (biochemical pActivity 5.23)
WAY-312254: GBA1 (biochemical pActivity 5.29)
WAY-648781: GBA1 (biochemical pActivity 5.35)
CALYSTEGINE B2: GBA1 (biochemical pActivity 5.42); GLA (inhibitor)
ML010 Analog: GBA1 (biochemical pActivity 5.48)
WAY-648843: GBA1 (biochemical pActivity 5.62)
WAY-640674: GBA1 (biochemical pActivity 5.65)
ML008: GBA1 (biochemical pActivity 5.65); GLA (biochemical pActivity 4.55)
PD086096: GBA1 (biochemical pActivity 5.7); GBA2 (biochemical pActivity 7.52); UGCG (biochemical pActivity 7.0; cellular pActivity 6.82)
Gcase activator 3: GBA1 (biochemical pActivity 5.83)
WAY-638741: GBA1 (biochemical pActivity 5.85)
ML010 Analog: GBA1 (biochemical pActivity 5.97)
